# M16.38

Organism: Homo sapiens
Source: BloodGen3 blood transcription modules
Method: co-expression across 16 blood transcriptome conditions

Genes (52):
- ACCS (1-aminocyclopropane-1-carboxylate synthase homolog (inactive))
- ADAM28 (ADAM metallopeptidase domain 28)
- ANKAR (ankyrin and armadillo repeat containing)
- ANKFY1 (ankyrin repeat and FYVE domain containing 1)
- BDP1 (BDP1 general transcription factor IIIB subunit)
- C8orf44 (chromosome 8 putative open reading frame 44)
- CLN8 (CLN8 transmembrane ER and ERGIC protein)
- EDN1 (endothelin 1)
- EIF5 (eukaryotic translation initiation factor 5)
- FLJ37396
- GGT7 (gamma-glutamyltransferase 7)
- GOSR2 (golgi SNAP receptor complex member 2)
- HBS1L (HBS1 like translational GTPase)
- LOC441066
- LOC642393
- LOC642701
- LOC643985
- LOC644670
- LOC646100
- LOC647135
- LOC653471
- LOC653853
- LOC91664
- HS.202475
- HS.259679
- HS.282467
- HS.28705
- HS.374420
- HS.377257
- HS.427242
- HS.518414
- HS.555947
- HS.560896
- HS.561915
- MIR503HG (MIR503 host gene)
- MYH3 (myosin heavy chain 3)
- NPIPB7 (nuclear pore complex interacting protein family member B7)
- POLR2J4 (RNA polymerase II subunit J4 (pseudogene))
- PPARGC1B (PPARG coactivator 1 beta)
- RALGPS2 (Ral GEF with PH domain and SH3 binding motif 2)
- SFMBT2 (Scm like with four mbt domains 2)
- SIRAL2 (SIR2 antiphage like 2)
- SIRT5 (sirtuin 5)
- SLC5A3 (solute carrier family 5 member 3)
- SLC7A5P1 (solute carrier family 7 member 5 pseudogene 1)
- SNORD38A (small nucleolar RNA, C/D box 38A)
- SNX29 (sorting nexin 29)
- SUZ12P1 (SUZ12 pseudogene 1)
- TAF15 (TATA-box binding protein associated factor 15)
- TRMU (tRNA mitochondrial 2-thiouridylase)
- TTN (titin)
- ZNF432 (zinc finger protein 432)

Module aggregate: A15
